GO term: basolateral plasma membrane
Species: Xenopus tropicalis
Database: Gene Ontology annotations
Description: The region of the plasma membrane that includes the basal end and sides of the cell. Often used in reference to animal polarized epithelial membranes, where the basal membrane is the part attached to the extracellular matrix, or in plant cells, where the basal membrane is defined with respect to the zygotic axis.
Identifier: GO:0016323
Parent terms: is a plasma membrane region; part of basal plasma membrane
Aspect: cellular component
Evidence codes: IBA biological aspect of ancestor; IEA electronic annotation; ISS sequence or structural similarity

Genes annotated directly: located in, IEA | is active in, IBA (21):
abcc12, abcc4, aqp3, aqp4, cxadr, erbin, lin7a, lin7b, LOC100491288, slc16a1, slc16a10, slc16a7, slc29a2, slc40a1, slc4a1, slc4a10, slc4a11, slc4a4, slc4a7, slc4a9, slco1b3

Genes annotated directly: located in, IEA (41):
- lin7c (lin-7 homolog C)
- rhbg (Rh family B glycoprotein)
- bsg (basigin (Ok blood group))
- clcn2 (chloride voltage-gated channel 2)
- LOC100492908 (potassium voltage-gated channel subfamily KQT member 1)
- adcy8 (adenylate cyclase 8 (brain))
- slc4a8 (solute carrier family 4, sodium bicarbonate cotransporter, member 8)
- LOC116407811
- kcnj16 (potassium inwardly rectifying channel subfamily J member 16)
- slc7a8 (solute carrier family 7 member 8)
- nlrc3 (NLR family, CARD domain containing 3)
- slc16a3 (solute carrier family 16 member 3)
- kcnq1 (potassium channel, voltage gated KQT-like subfamily Q, member 1)
- atp2c2 (ATPase, Ca++ transporting, type 2C, member 2)
- slc29a3 (solute carrier family 29 (equilibrative nucleoside transporter), member 3)
- umod.3 (uromodulin (uromucoid, Tamm-Horsfall glycoprotein), gene 3)
- palm (paralemmin)
- slc46a1 (solute carrier family 46 (folate transporter), member 1)
- pkd2 (polycystin 2, transient receptor potential cation channel)
- vsig8 (V-set and immunoglobulin domain containing 8)
- slc31a1 (solute carrier family 31 (copper transporter), member 1)
- cd81 (CD81 protein)
- anxa1 (annexin A1 gene 1)
- abcc10 (ATP binding cassette subfamily C member 10)
- aqp8 (aquaporin 8)
- plpp3 (phospholipid phosphatase 3)
- LOC116407732 (uromodulin-like)
- slc17a5 (solute carrier family 17 member 5)
- slc16a2 (solute carrier family 16, member 2 (thyroid hormone transporter))
- slc4a5 (solute carrier family 4 member 5)
- abcc5 (ATP binding cassette subfamily C member 5)
- slc6a12 (solute carrier family 6 (neurotransmitter transporter), member 12)
- aqp2 (aquaporin 2)
- slc16a6 (solute carrier family 16 member 6)
- tshr (thyroid stimulating hormone receptor)
- slc29a1 (solute carrier family 29 member 1 (Augustine blood group))
- slc22a2 (solute carrier family 22 (organic cation transporter), member 2)
- LOC116407810 (uromodulin-like)
- ajap1 (adherens junctions associated protein 1)
- slc9b2 (solute carrier family 9 member B2)
- slc9a1 (solute carrier family 9 member 1)

Genes annotated directly: located in, ISS; IEA (4):
dstyk, slc16a12, slc39a14, slc43a2

Genes annotated directly: is active in, IBA (43):
abcc1, abcc3, abcc6, aqp10, aqp7, aqp9, bsnd, c5ar1, ca11, cask, cd44, cftr, cstf2, dlg1, dlg2, LOC100487834, LOC100489930, LOC100492409, lrrc1, lrrc7, mttp, mttp.2, nhsl1, numb, pdzd11,
rhcg, scrib, slc10a1, slc16a5, slc19a1, slc2a1, slc3a2, slc4a2, slco1a2, slco1c1, slco2a1, slco2b1, slco3a1, slco4a1, slco4c1, slco5a1, vsig1, XB5993457
